Gene set: BIOCARTA_TSP1_PATHWAY
Species: Homo sapiens
Database: MSigDB 2026.2.Hs, BioCarta pathways
Description: TSP-1 Induced Apoptosis in Microvascular Endothelial Cell

Members (7):
CASP3, CD36, FOS, FYN, JUN, MAPK14, THBS1
